# scolopidium

Organism: Drosophila melanogaster
Source: FlyBase phenotype annotations (phenotypic class, or the anatomical structure affected)

Sensillum unit of a chordotonal organ, consisting of a cap cell, a ligament cell, a scolopale cell (sheath cell) and the dendrites of one or more sensory neurons. The basal end of the scolopidium is held in place by a ligament cell, usually attached to the integument. The dendrite of each sensory neuron has a cilium projecting from its tip through the scolopale, a rod like structure secreted by the scolopale cell. The cilium terminates in a dendritic cap, embedded in the cap cell. The cap cell is attached to the integument.

Genes whose perturbation gives this phenotype (15):
- drk (downstream of receptor kinase): drk<ΔP24> (somatic clone) PMID:30610177
- cmb (combover): cmb<KO> PMID:40396915
- Nrg (Neuroglian): Nrg<l4> PMID:16554482
- Cad99C (Cadherin 99C): Cad99C<57A> (P-stage, somatic clone) PMID:27331610
- Ubr3 (Ubr3 ubiquitin ligase): Ubr3<B> (P-stage, somatic clone) PMID:27331610
- rho (rhomboid): rho<5> PMID:2110920
- Cont (Contactin): Cont<ex956> PMID:16554482
- btv (beethoven): btv<1> (adult stage) PMID:37808471
- Nrx-IV (Neurexin IV): Nrx-IV<4304> PMID:8978610; Nrx-IV<4304> PMID:16554482
- Hyls1 (Hyls1 centriolar and ciliogenesis associated): Hyls1<56> PMID:32509774
- btd (buttonhead): btd<XG> PMID:8892232
- ct (cut): ct<hs.PB> PMID:1676691; ct<C145> PMID:1676691; ct<C145> PMID:8386531; 1 more
- ktub (king tubby): ktub<1> (adult stage) PMID:24068974
- DZIP1 (DZIP1): DZIP1<1> PMID:31821146
- Fam92 (Fam92): Fam92<1> PMID:31821146

Further genes annotated to more specific terms (8):
- CAP (CAP)
- eys (eyes shut)
- gcm (glial cells missing)
- mir-279 (mir-279 stem loop)
- N (Notch)
- numb (numb)
- Trpgamma (Transient receptor potential cation channel gamma)
- ttk (tramtrack)

Identifier: FBbt:00005217
Parent terms: is a mechanosensory sensory organ; is a internal sensillum; part of chordotonal organ
Child terms with annotated genes: scolopidial dendritic cap cell (3); scolopale cell (4); scolopidial ligament cell (2); scolopale rod (2)
